L-serine biosynthetic process
Caenorhabditis elegans, Gene Ontology annotations

The chemical reactions and pathways resulting in the formation of L-serine.

Identifier: GO:0006564
Synonyms: L-serine anabolism; L-serine biosynthesis; L-serine formation; L-serine synthesis
Parent terms: is a L-serine metabolic process; is a serine family amino acid biosynthetic process; is a proteinogenic amino acid biosynthetic process
Aspect: biological process
Evidence codes: IBA biological aspect of ancestor; IEA electronic annotation

Genes annotated directly (2):
- Y62E10A.13 (Phosphoserine phosphatase): involved in, IEA; IBA
- F26H9.5 (putative phosphoserine aminotransferase): involved in, IEA; IBA
